microRNA set: tongue morphogenesis (GO:0043587)
Species: Homo sapiens
Database: miEAA, GO Annotations indirect mature

microRNAs (108):
- hsa-miR-6755-3p
- hsa-miR-6715b-5p
- hsa-miR-5186
- hsa-miR-4703-5p
- hsa-miR-122-3p
- hsa-miR-3157-5p
- hsa-miR-150-5p
- hsa-miR-6832-5p
- hsa-miR-1261
- hsa-miR-4789-5p
- hsa-miR-8062
- hsa-miR-676-5p
- hsa-miR-6077
- hsa-miR-744-5p
- hsa-miR-3942-5p
- hsa-miR-4422
- hsa-miR-548n
- hsa-miR-4773
- hsa-miR-6814-5p
- hsa-miR-7-5p
- hsa-miR-1180-3p
- hsa-miR-1303
- hsa-miR-3133
- hsa-miR-548x-3p
- hsa-miR-2392
- hsa-miR-4302
- hsa-miR-548aj-3p
- hsa-miR-4272
- hsa-miR-4752
- hsa-miR-548j-3p
- hsa-miR-190a-3p
- hsa-miR-1470
- hsa-miR-3613-3p
- hsa-miR-329-3p
- hsa-miR-5584-5p
- hsa-miR-5011-5p
- hsa-miR-4438
- hsa-miR-365b-5p
- hsa-miR-484
- hsa-miR-590-3p
- hsa-miR-548am-3p
- hsa-miR-4311
- hsa-miR-4716-5p
- hsa-miR-362-3p
- hsa-miR-4499
- hsa-miR-8485
- hsa-miR-186-3p
- hsa-miR-520g-3p
- hsa-miR-7159-5p
- hsa-miR-4742-5p
- hsa-miR-151a-3p
- hsa-miR-1253
- hsa-miR-31-5p
- hsa-miR-6835-3p
- hsa-miR-548ah-3p
- hsa-miR-7151-3p
- hsa-miR-6516-3p
- hsa-miR-4668-5p
- hsa-miR-365a-5p
- hsa-miR-4463
- hsa-miR-4789-3p
- hsa-miR-186-5p
- hsa-miR-4536-5p
- hsa-miR-150-3p
- hsa-miR-4282
- hsa-miR-466
- hsa-miR-3199
- hsa-miR-6499-3p
- hsa-miR-1265
- hsa-miR-4289
- hsa-miR-505-3p
- hsa-miR-193b-5p
- hsa-miR-4643
- hsa-miR-548ae-3p
- hsa-miR-6873-5p
- hsa-miR-6807-5p
- hsa-miR-4290
- hsa-miR-6504-3p
- hsa-miR-4775
- hsa-miR-520h
- hsa-miR-4692
- hsa-miR-501-5p
- hsa-miR-1243
- hsa-miR-3190-3p
- hsa-miR-548b-3p
- hsa-miR-3941
- hsa-miR-95-5p
- hsa-miR-3977
- hsa-miR-5580-3p
- hsa-miR-4514
- hsa-miR-197-3p
- hsa-miR-4519
- hsa-miR-548aq-3p
- hsa-miR-503-3p
- hsa-miR-483-5p
- hsa-miR-5697
- hsa-miR-421
- hsa-miR-8052
- hsa-miR-6893-3p
- hsa-miR-562
- hsa-miR-1976
- hsa-miR-411-5p
- hsa-miR-4269
- hsa-miR-8078
- hsa-miR-4279
- hsa-miR-6833-5p
- hsa-miR-370-3p
- hsa-miR-603
